decreased male germ cell number
Mus musculus, Mouse Genome Informatics, Mammalian Phenotype annotations of single-gene genotypes

reduced numbers of male germ cells whether they are undifferentiated or fully differentiated

Identifier: MP:0004901
Synonyms: decreased number of male germ cells; reduced male germ cell number
Parent terms: is a decreased germ cell number; is a abnormal male germ cell morphology
Child terms with annotated genes: oligozoospermia (387); azoospermia (235); decreased spermatogonia number (19); decreased spermatid number (95)
Further genes annotated only to more specific terms: 510

Genes whose perturbation gives this phenotype (146):
- Cyp26b1 (cytochrome P450, family 26, subfamily b, polypeptide 1): Cyp26b1<tm1.1Ptk>/Cyp26b1<tm1.1Ptk> PMID:17584971
- Bsg (basigin): Bsg<tm1Tmu>/Bsg<tm1Tmu> PMID:23727514
- Bmp8b (bone morphogenetic protein 8b): Bmp8b<tm1Blh>/Bmp8b<tm1Blh> PMID:8682296
- Tsc22d3 (TSC22 domain family, member 3): Tsc22d3<tm1.1Ric>/Y PMID:22110132
- Rxfp2 (relaxin/insulin-like family peptide receptor 2): Rxfp2<m1Lja>/Rxfp2<m1Lja> PMID:20963592
- Pramel1 (PRAME like 1): Pramel1<em1Liuw>/Pramel1<em1Liuw> PMID:37781892
- Fancl (Fanconi anemia, complementation group L): Fancl<tm1Ceb>/Fancl<tm1Ceb> PMID:12417526
- Tbc1d20 (TBC1 domain family, member 20): Tbc1d20<bs>/Tbc1d20<bs> PMID:24239381
- Cyp19a1 (cytochrome P450, family 19, subfamily a, polypeptide 1): Cyp19a1<tm1Esi>/Cyp19a1<tm1Esi> PMID:10393934
- Morc1 (microrchidia 1): Morc1<Tg(Tyr)1Az>/Morc1<Tg(Tyr)1Az> PMID:9826705
- Vrk1 (vaccinia related kinase 1): Vrk1<Gt(RRR178)Byg>/Vrk1<Gt(RRR178)Byg> PMID:19696012
- Lipe (lipase E, hormone sensitive type): Lipe<tm1Gam>/Lipe<tm1Gam> PMID:11564684
- Prdm9 (PR domain containing 9): Prdm9<M1045Lja>/Prdm9<+> PMID:22258617
- Spata20 (spermatogenesis associated 20): Spata20<Tn(pb-Act-RFP)1.1Zhu>/Spata20<Tn(pb-Act-RFP)1.1Zhu> PMID:29247744
- Pafah1b2 (platelet-activating factor acetylhydrolase, isoform 1b, subunit 2): Pafah1b2<Gt(Betageo)1Cla>/Pafah1b2<Gt(Betageo)1Cla> PMID:12775763
- Hip1 (huntingtin interacting protein 1): Hip1<tm1Tsr>/Hip1<tm1Tsr> PMID:11604514
- Camk4 (calcium/calmodulin-dependent protein kinase IV): Camk4<tm1Arm>/Camk4<tm1Arm> PMID:10932193
- Zc3hc1 (zinc finger, C3HC type 1): Zc3hc1<tm1.2Jduy>/Zc3hc1<tm1.2Jduy> PMID:22696294
- Ubb (ubiquitin B): Ubb<tm1Rrk>/Ubb<tm1Rrk> PMID:18070917
- Cadm1 (cell adhesion molecule 1): Cadm1<tm1Momo>/Cadm1<tm1Momo> PMID:16382161
- Dnmt3l (DNA methyltransferase 3-like): Dnmt3l<tm1Bes>/Dnmt3l<tm1Bes> PMID:17875220
- Dmrtc2 (doublesex and mab-3 related transcription factor like family C2): Dmrtc2<tm1.2Zark>/Dmrtc2<tm1.2Zark> PMID:17447844
- Mybl1 (Myb proto-oncogene like 1): Mybl1<tm1Epr>/Mybl1<tm1Epr> PMID:9109487
- Lgals3 (lectin, galactose binding, soluble 3): Lgals3<tm1Ftl>/Lgals3<tm1Ftl> PMID:33507326
- Gnrhr (gonadotropin releasing hormone receptor): Gnrhr<tm2.1(GNRHR)Djb>/Gnrhr<tm2.1(GNRHR)Djb> PMID:34939930
- Ehd4 (EH-domain containing 4): Ehd4<tm1.1Haba>/Ehd4<tm1.1Haba> PMID:20213691
- Piwil4 (piwi-like RNA-mediated gene silencing 4): Piwil4<tm1Ghan>/Piwil4<tm1Ghan> PMID:17395546
- Pds5b (PDS5 cohesin associated factor B): Pds5b<tm1Jmi>/Pds5b<tm1Jmi> PMID:17652350
- Psap (prosaposin): Psap<tm1Suz>/Psap<tm1Suz> PMID:11105903
- Pold3 (polymerase (DNA-directed), delta 3, accessory subunit): Pold3<em1Linl>/Pold3<+> PMID:29447390
- Fbxo24 (F-box protein 24): Fbxo24<em1Syu>/Fbxo24<em1Syu> PMID:38470475
- Stk35 (serine/threonine kinase 35): Stk35<tm1Kll>/Stk35<tm1Kll> PMID:29970477
- Xkr8 (XK related 8): Xkr8<tm1.2Osa>/Xkr8<tm1.2Osa> PMID:31712393
- Bard1 (BRCA1 associated RING domain 1): Bard1<tm1.1Rjbr>/Bard1<tm1.1Rjbr> PMID:30244837; Bard1<tm2.1Rjbr>/Bard1<tm2.1Rjbr> PMID:30244837
- Bcl2l2 (BCL2-like 2): Bcl2l2<Gt(ROSA)41Sor>/Bcl2l2<Gt(ROSA)41Sor> PMID:9500547
- vtab: vtab/vtab
- Mkrn2 (makorin, ring finger protein, 2): Mkrn2<tm1.1Bhj>/Mkrn2<tm1.1Bhj> PMID:28008940
- Nxf2 (nuclear RNA export factor 2): Nxf2<tm1.2Jw>/Y PMID:19345203
- Creb3l4 (cAMP responsive element binding protein 3-like 4): Creb3l4<tm1Noj>/Creb3l4<tm1Noj> PMID:16999736
- Nhlh2 (nescient helix loop helix 2): Nhlh2<tm1Irk>/Nhlh2<tm1Irk> PMID:9090387
- Wfs1 (wolframin ER transmembrane glycoprotein): Wfs1<tm1Koks>/Wfs1<tm1Koks> PMID:19664290
- Tent5c (terminal nucleotidyltransferase 5C): Tent5c<em1Adki>/Tent5c<em1Adki> PMID:38909026
- Kpna6 (karyopherin subunit alpha 6): Kpna6<tm1Bdr>/Kpna6<tm1Bdr> PMID:34473250
- Mir202 (microRNA 202): Mir202<em1Hncs>/Mir202<em1Hncs> PMID:35712867
- Kitl (kit ligand): Kitl<Sl-pan>/Kitl<Sl-pan> PMID:7683280; Kitl<Sl-17H>/Kitl<Sl-17H> PMID:1383087
- Acvr2a (activin receptor IIA): Acvr2a<tm1Zuk>/Acvr2a<tm1Zuk> PMID:11416011
- Adra1b (adrenergic receptor, alpha 1b): Adra1b<tm1Cta>/Adra1b<tm1Cta> PMID:17951539
- Faap20 (Fanconi anemia core complex associated protein 20): Faap20<tm1(KOMP)Mbp>/Faap20<tm1(KOMP)Mbp> PMID:25917546
- Dmrt1 (doublesex and mab-3 related transcription factor 1): Dmrt1<tm1.1Zark>/Dmrt1<tm1.1Zark> PMID:11040213
- Rhox13 (reproductive homeobox 13): Rhox13<tm1.2Chge>/Y PMID:27486269
- Fshb (follicle stimulating hormone beta): Fshb<tm1Zuk>/Fshb<tm1Zuk> PMID:11416011
- Itpa (inosine triphosphatase (nucleoside triphosphate pyrophosphatase)): Itpa<tm1Skmi>/Itpa<tm1Skmi> PMID:19498443
- Pik3cb (phosphatidylinositol-4,5-bisphosphate 3-kinase catalytic subunit beta): Pik3cb<tm1.1Ehi>/Pik3cb<tm1.1Ehi> PMID:20053680
- Kit (Kit proto-oncogene receptor tyrosine kinase): Kit<tm1.1Bsm>/Kit<tm1.1Bsm> PMID:10716931
- Usp26 (ubiquitin specific peptidase 26): Usp26<tm1Smoc>/Y PMID:30561524
- 4930590J08Rik (RIKEN cDNA 4930590J08 gene): 4930590J08Rik<em1Qsh>/4930590J08Rik<em1Qsh> PMID:36331537
- Tex15 (testis expressed gene 15 meiosis and synapsis associated): Tex15<tm1Jw>/Tex15<tm1Jw> PMID:18283110
- Ddias (DNA damage-induced apoptosis suppressor): Ddias<tm1Enik>/Ddias<tm1Enik> PMID:17515607
- Nup210l (nucleoporin 210-like): Nup210l<Tg(Gt(ROSA)26Sor-EGFP)130910Eps>/Nup210l<Tg(Gt(ROSA)26Sor-EGFP)130910Eps> PMID:20034429
- Oca2 (oculocutaneous albinism II): Oca2<p-6H>/Oca2<p-6H> PMID:5565073; Oca2<p-25H>/Oca2<p-25H> PMID:5565073
- Zglp1 (zinc finger, GATA-like protein 1): Zglp1<tm1Eem>/Zglp1<tm1Eem> PMID:16982049
- Sox2 (SRY (sex determining region Y)-box 2): Sox2<tm3(TK)Hoch>/Sox2<+> PMID:21982232
- at (atrichosis): at/at PMID:476239
- Meioc (meiosis specific with coiled-coil domain): Meioc<tm1a(KOMP)Wtsi>/Meioc<tm1a(KOMP)Wtsi> PMID:26742488
- Esr1 (estrogen receptor 1 (alpha)): Esr1<tm1.1Mma>/Esr1<tm1.1Mma> PMID:10976058
- Map7 (microtubule-associated protein 7): Map7<Gt(ROSABetageo)1Sor>/Map7<mshi> PMID:19329343
- Cep250 (centrosomal protein 250): Cep250<tm1b(EUCOMM)Wtsi>/Cep250<tm1b(EUCOMM)Wtsi> PMID:35599622
- Nanos2 (nanos C2HC-type zinc finger 2): Nanos2<tm3Ysa>/Nanos2<tm3Ysa> PMID:16806845; Nanos2<tm1Ysa>/Nanos2<tm3Ysa> PMID:16806845
- Zbtb16 (zinc finger and BTB domain containing 16): Zbtb16<lu>/Zbtb16<lu> PMID:15156142
- Brwd1 (bromodomain and WD repeat domain containing 1): Brwd1<Gt(AW0417)Wtsi>/Brwd1<repro5> PMID:18353305; Brwd1<Gt(AW0417)Wtsi>/Brwd1<Gt(AW0417)Wtsi> PMID:18353305
- Mlx (MAX-like protein X): Mlx<tm1.2Rne>/Mlx<tm1.2Rne> PMID:34669700
- Fanci (Fanconi anemia, complementation group I): Fanci<em2Szh>/Fanci<em2Szh> PMID:34373449
- Pole4 (polymerase (DNA-directed), epsilon 4 (p12 subunit)): Pole4<tm1(KOMP)Vlcg>/Pole4<tm1(KOMP)Vlcg> PMID:29754823
- Pms2 (PMS1 homolog2, mismatch repair system component): Pms2<tm1Lisk>/Pms2<tm1Lisk> PMID:20624957
- Cit (citron): Cit<tm1Fdc>/Cit<tm1Fdc> PMID:12432070
- Mcm9 (minichromosome maintenance 9 homologous recombination repair factor): Mcm9<Gt(AW0655)Wtsi>/Mcm9<Gt(AW0655)Wtsi> PMID:21987787; Mcm9<Gt(XG743)Byg>/Mcm9<Gt(XG743)Byg> PMID:21987787; Mcm9<Gt(AW0655)Wtsi>/Mcm9<Gt(XG743)Byg> PMID:21987787
- Nr0b1 (nuclear receptor subfamily 0, group B, member 1): Nr0b1<tm1.1Lja>/Y PMID:9843206
- Taf4b (TATA-box binding protein associated factor 4b): Taf4b<tm1Rtj>/Taf4b<tm1Rtj> PMID:15774719
- Btbd18 (BTB domain containing 18): Btbd18<tm1Dean>/Btbd18<tm1Dean> PMID:28292424
- Nphp1 (nephronophthisis 1 (juvenile) homolog (human)): Nphp1<tm1.1Hung>/Nphp1<tm1.1Hung> PMID:18684731; Nphp1<em1Lisu>/Nphp1<em1Lisu> PMID:34415307
- Ranbp9 (RAN binding protein 9): Ranbp9<Gt(RHA056)Byg>/Ranbp9<Gt(RHA056)Byg> PMID:21561988; Ranbp9<tm1.1Wyan>/Ranbp9<tm1.1Wyan> PMID:25474150
- Zfp42 (zinc finger protein 42): Zfp42<tm1.1Log>/Zfp42<tm1.1Log> PMID:21641340
- Egr4 (early growth response 4): Egr4<tm1Jmi>/Egr4<tm1Jmi> PMID:10529423
- Hmga1 (high mobility group AT-hook 1): Hmga1<tm1Cha>/Hmga1<+> PMID:12874803
- Slc12a2 (solute carrier family 12, member 2): Slc12a2<tm1Bhk>/Slc12a2<tm1Bhk> PMID:10683373; Slc12a2<tm2Bhk>/Slc12a2<tm2Bhk> PMID:10683373
- Ovol1 (ovo like zinc finger 1): Ovol1<tm1Efu>/Ovol1<tm1Efu> PMID:9808631
- Gja1 (gap junction protein, alpha 1): Gja1<tm1Kdr>/Gja1<tm1Kdr> PMID:11514348
- Adad2 (adenosine deaminase domain containing 2): Adad2<em1Osb>/Adad2<em1Osb> PMID:36698249; Adad2<em2Osb>/Adad2<em2Osb> PMID:36698249
- Adgrg1 (adhesion G protein-coupled receptor G1): Adgrg1<tm1Lex>/Adgrg1<+> PMID:20981830
- Hspbp1 (HSPA (heat shock 70kDa) binding protein, cytoplasmic cochaperone 1): Hspbp1<tm1Jhoh>/Hspbp1<tm1Jhoh> PMID:24899640
- Wdr48 (WD repeat domain 48): Wdr48<Gt(CSD197)Byg>/Wdr48<+> PMID:24001775
- m1078Lja: m1078Lja/m1078Lja PMID:22258617
- Rec114 (REC114 meiotic recombination protein): Rec114<tm1(KOMP)Wtsi>/Rec114<tm1(KOMP)Wtsi> PMID:30569039
- Ar (androgen receptor): Ar<tm1.1Verh>/Y PMID:14745012; Ar<tm1.1Jdz>/Y PMID:16326839
- Cnot7 (CCR4-NOT transcription complex, subunit 7): Cnot7<tm1Jpr>/Cnot7<tm1Jpr> PMID:15199137
- Septin12 (septin 12): Septin12<tm1.1Plk>/Septin12<+> PMID:19359518
- Lancl1 (LanC (bacterial lantibiotic synthetase component C)-like 1): Lancl1<tm1.1Pfw>/Lancl1<tm1.1Pfw> PMID:35469022
- Lrguk (leucine-rich repeats and guanylate kinase domain containing): Lrguk<Kaos>/Lrguk<Kaos> PMID:25781171
- Tex19.1 (testis expressed gene 19.1): Tex19.1<tm1Hjc>/Tex19.1<tm1Hjc> PMID:18802469
- Knstrn (kinetochore-localized astrin/SPAG5 binding): Knstrn<tm1d(KOMP)Wtsi>/Knstrn<tm1d(KOMP)Wtsi> PMID:26667018
- Ppp1cc (protein phosphatase 1 catalytic subunit gamma): Ppp1cc<tm1Var>/Ppp1cc<tm1Var> PMID:9882500
- Rnf168 (ring finger protein 168): Rnf168<Gt(156B6)Cmhd>/Rnf168<Gt(156B6)Cmhd> PMID:21552324; Rnf168<Gt(405F11)Cmhd>/Rnf168<Gt(405F11)Cmhd> PMID:21552324
- Dnd1 (DND microRNA-mediated repression inhibitor 1): Dnd1<Ter>/Dnd1<Ter> PMID:3860691; Dnd1<tm1Na>/Dnd1<Ter> PMID:23773267
- Safb (scaffold attachment factor B): Safb<tm1So>/Safb<tm1So> PMID:15798188
- Cbfa2t2 (CBFA2/RUNX1 translocation partner 2): Cbfa2t2<em1Dare>/Cbfa2t2<em1Dare> PMID:27281218
- Alkbh1 (alkB homolog 1, histone H2A dioxygenase): Alkbh1<tm1Klng>/Alkbh1<tm1Klng> PMID:21072209
- Ggnbp2 (gametogenetin binding protein 2): Ggnbp2<Gt(IST12476F10)Tigm>/Ggnbp2<Gt(IST12476F10)Tigm> PMID:28823874
- Rhox: Rhox<tm1.1Wilk>/Rhox<tm1.1Wilk> PMID:25790000
- Rad18 (RAD18 E3 ubiquitin protein ligase): Rad18<tm1Stat>/Rad18<tm1Stat> PMID:19068231
- Golga3 (golgin A3): Golga3<repro27>/Golga3<repro27> PMID:23495255
- Hsf2 (heat shock factor 2): Hsf2<tm1Miv>/Hsf2<tm1Miv> PMID:14994269
- Sohlh2 (spermatogenesis and oogenesis specific basic helix-loop-helix 2): Sohlh2<tm1Fkh>/Sohlh2<tm1Fkh> PMID:18339773
- Kif18a (kinesin family member 18A): Kif18a<gcd2>/Kif18a<gcd2> PMID:16822657
- Zfp296 (zinc finger protein 296): Zfp296<tm1Miya>/Zfp296<tm1Miya> PMID:28963472
- Chd5 (chromodomain helicase DNA binding protein 5): Chd5<tm1.2Gmbr>/Chd5<tm1.2Gmbr> PMID:24252660
- Mcph1 (microcephaly, primary autosomal recessive 1): Mcph1<tm1.2Kali>/Mcph1<tm1.2Kali> PMID:20107607
- Herc2 (HECT and RLD domain containing E3 ubiquitin protein ligase 2): Herc2<J>/Herc2<J>
- Pot1b (protection of telomeres 1B): Pot1b<tm1.1Schg>/Pot1b<tm1.1Schg> PMID:18936156
- Cdc14a (CDC14 cell division cycle 14A): Cdc14a<em1Jgao>/Cdc14a<em1Jgao> PMID:32679235
- Fance (Fanconi anemia, complementation group E): Fance<Tg(Tyr)2364E-2a2Ove>/Fance<Tg(Tyr)2364E-2a2Ove> PMID:27486799
- Bmi1 (Bmi1 proto-oncogene, polycomb ring finger): Bmi1<tm1Brn>/Bmi1<tm1Brn> PMID:29559852
- Mirc5: Mirc5<tm1Jae>/Mirc5<tm1Jae> PMID:21844366
- Ap1g1 (adaptor protein complex AP-1, gamma 1 subunit): Ap1g1<fgt>/Ap1g1<fgt> PMID:27090238
- Mad2l2 (MAD2 mitotic arrest deficient-like 2): Mad2l2<repro22>/Mad2l2<repro22>
- Kctd13 (potassium channel tetramerisation domain containing 13): Kctd13<em1Djla>/Kctd13<em1Djla> PMID:36196997
- H3f4 (H3.4 histone, cluster member): H3f4<em1Osb>/H3f4<em1Osb> PMID:28099840; H3f4<em1Aha>/H3f4<em1Aha> PMID:39624989
- Rnf216 (ring finger protein 216): Rnf216<tm1b(EUCOMM)Wtsi>/Rnf216<tm1b(EUCOMM)Wtsi> PMID:30649198; Rnf216<em1Lijd>/Rnf216<em1Lijd> PMID:33724554
- Tmprss12 (transmembrane (C-terminal) protease, serine 12): Tmprss12<em1Huizh>/Tmprss12<em1Huizh> PMID:35547804
- Spata2 (spermatogenesis associated 2): Spata2<em1Jliu>/Spata2<em1Jliu> PMID:29025062
- Zfp628 (zinc finger protein 628): Zfp628<em1Frei>/Zfp628<+> PMID:31932482
- Fancb (Fanconi anemia, complementation group B): Fancb<em1Shnk>/Fancb<em1Shnk> PMID:26123487
- Cfap157 (cilia and flagella associated protein 157): Cfap157<tm1d(EUCOMM)Hmgu>/Cfap157<tm1d(EUCOMM)Hmgu> PMID:27965440; Cfap157<tm1b(EUCOMM)Hmgu>/Cfap157<tm1b(EUCOMM)Hmgu> PMID:27965440
- Sgms1 (sphingomyelin synthase 1): Sgms1<Gt(E201D11)Wrst>/Sgms1<Gt(E201D11)Wrst> PMID:27788151
- Ptp4a2 (protein tyrosine phosphatase 4a2): Ptp4a2<Gt(AQ0673)Wtsi>/Ptp4a2<Gt(AQ0673)Wtsi> PMID:24371141
- Spmap2 (sperm microtubule associated protein 2): Spmap2<Tg(PDE5A)1Ynk>/Spmap2<Tg(PDE5A)1Ynk> PMID:10747865
- Spdya (speedy/RINGO cell cycle regulator family, member A): Spdya<tm1.1Klad>/Spdya<tm1.1Klad> PMID:28031483
- Far1 (fatty acyl CoA reductase 1): Far1<em1(IMPC)Wtsi>/Far1<em1(IMPC)Wtsi> PMID:37039784
- Sun1 (Sad1 and UNC84 domain containing 1): Sun1<tm1Mhan>/Sun1<tm1Mhan> PMID:17543860
- Ing2 (inhibitor of growth family, member 2): Ing2<tm1.1Ccha>/Ing2<tm1.1Ccha> PMID:21124965
- Spata22 (spermatogenesis associated 22): Spata22<repro42>/Spata22<repro42> PMID:28297563; Spata22<repro42>/Spata22<tm1a(KOMP)Wtsi> PMID:28297563; Spata22<tm1a(KOMP)Wtsi>/Spata22<tm1a(KOMP)Wtsi> PMID:28297563
- Mtmr14 (myotubularin related protein 14): Mtmr14<tm1Ckq>/Mtmr14<tm1Ckq> PMID:30412589
- Etv5 (ets variant 5): Etv5<sco>/Etv5<sco> PMID:24204802
- Arl4a (ADP-ribosylation factor-like 4A): Arl4a<tm1Asch>/Arl4a<tm1Asch> PMID:11909968
- Plk4 (polo like kinase 4): Plk4<m1Lja>/Plk4<+> PMID:21791561
- Dmc1 (DNA meiotic recombinase 1): Dmc1<Mei11>/Dmc1<Mei11> PMID:10700192
- Kash5 (KASH domain containing 5): Kash5<tm1b(KOMP)Wtsi>/Kash5<tm1b(KOMP)Wtsi> PMID:24062341
